inorganic diphosphate phosphatase activity
Candida dubliniensis CD36, Gene Ontology annotations

Catalysis of the reaction: diphosphate + H2O = H+ + 2 phosphate.

Identifier: GO:0004427
Synonyms: inorganic diphosphatase activity
Parent terms: is a pyrophosphatase activity
Aspect: molecular function
Evidence codes: IEA electronic annotation

Genes annotated directly (2):
- HRT2 (putative methyltransferase): enables, IEA
- SIW14 (putative tyrosine protein phosphatase): enables, IEA
